# Neurofibromatosis

Organism: Homo sapiens
Source: Harmonizome dataset DISEASES Text-mining Gene-Disease Association Evidence Scores 2025
Set type: disease
Association: gene-disease associations from automated text-mining of biomedical literature
Measurement: association by text-mining

Genes (718):
NF1, NF2, RASA1, TMEM127, SDHD, SDHB, SPRED1, BRAF, MEN1, PDGFRA, KIT, RET, TP53, NFIC, MTOR, SDHAF2, PTPN11, SDHA, KIAA1549, HRAS, PTEN, NRAS, CDKN2A, TSC2, LZTR1,
SDHC, MAX, SMARCB1, AKT1, SOS1, SUZ12, MAP2K1, PIK3CA, ATRX, KRAS, EGFR, SHOC2, IDH1, SOX10, CD34, TCHP, PIK3CG, PIK3CB, PIK3CD, RASA2, MAP2K2, SYP, SST, ANO1, PMS2,
CHGA, MSH6, UTP6, TSC1, SYNGAP1, RNF213, MLH1, KIF1B, TERT, MSH2, FGFR1, GFAP, RRAS, RDX, OMG, CRLF3, MGMT, MSN, BRCA1, IDH2, RAF1, EVI2A, DAXX, FMR1, PDGFRB,
EPAS1, ENO2, FAM131B, NPHS1, BRCA2, H3-3B, CDK4, CTNNB1, EVI2B, NTRK1, RRAS2, MDM2, H3-3A, KITLG, PNMT, MYC, SOS2, LRRC37B, OLIG2, ATM, GAST, MRAS, FH, CHEK2, RHEB,
EGLN1, MAPK3, ERBB2, PIK3C3, STK11, H3C12, CCND1, SMARCA4, CDKN2B, MECP2, MYOG, MDH2, VIP, EZR, SRC, CDKN1B, EGF, NES, ALK, PRKAR1A, GNAS, MUTYH, NLGN3, NRG1, IGF1R,
ADAP2, PTCH1, MYCN, SMARCA2, TGFB1, EZH2, H3C13, H3-5, H3-4, IGF1, RAB11FIP4, PAX3, LATS1, HIF1A, EPB41, RPS6KB1, SPRED2, SHANK3, VHL, POMC, DICER1, RPTOR, DPYSL2, FGFR3, S100B,
RNF135, SHH, A2ML1, PALB2, PPY, MET, SMARCA1, CDC42, SLC25A11, NTRK3, EIF4E, TBL1XR1, SPRED3, ARAF, JUN, MYOD1, NGF, FGF2, ABL1, NCAM1, STAT3, FLT3, SSTR2, INS, TEFM,
GCG, GAPDH, PLEK, H3C2, DCAF1, BCL2, IGF2, LGALS4, PLEK2, MITF, FABP7, CD274, RICTOR, NTRK2, SOX2, FHDC1, YAP1, ETV6, PRKACB, EWSR1, TACC1, CDK6, SMARCE1, GHRH, LIMK2,
PAX7, NRXN1, COPRS, GNAQ, GRB2, ATAD5, RALGDS, KDR, SUFU, TRAF7, PTH, SRGAP3, CSF1R, PRKACG, PRKACA, CD99L2, MAPK1, GNA11, UQCC2, BARD1, EGR2, MYB, FGFR2, MYBL1, ERBB3,
CD99, NEFL, DEPDC5, SOX9, KMT2D, ARSL, AMOT, RASAL1, SSX2, GPR101, FOXO1, PPP1CB, EIF4EBP1, SETD2, RPS6KA3, CREB1, FLT1, BDNF, RUNX1, RPS6KA1, PIK3R1, LIMK1, PECAM1, ACTB, CD44,
AXL, PXDN, SMAD4, FGF3, GSK3B, ARID1A, FGF8, ESR1, RALA, PXDNL, CSDE1, WT1, FGF4, MAML3, SRGAP2, NOTCH1, RAD51C, HDAC9, FGF7, CASP3, PDGFB, EGLN2, FGF5, FGF18, NGFR,
FGF10, FGF6, FBN1, LATS2, RNF130, FGF17, FGF9, FOS, RB1, IL6, CD68, BAP1, FGF22, FGF16, FGF20, CDKN2C, MLST8, CDH1, GUCY1A1, CDKN1C, BIRC5, PHLDB1, PHF7, RABIF, SH3BP2,
CD8A, SCT, LSM2, BRD4, GAP43, RASA3, CXCL12, CALB2, FBXW7, SLC2A1, GLI1, FN1, ERBB4, RHOA, AKT3, GLMN, TH, ROS1, AKT1S1, HSP90AB1, PARP1, CACNA1B, PAX6, CREBBP, HSP90AA1,
RAC2, CSF2, SAV1, PTK2, LOX, ELAVL2, H3C3, HGFAC, TNF, UBE3A, KDM6A, HGF, MMP9, PROM1, EIF2AK3, SSTR5, CALD1, CNTNAP2, JAK2, NLGN4X, AURKA, EED, FGFR4, CXCR4, TYR,
RPS6, TLE1, ARID1B, EZHIP, SPRY1, B3GAT1, MAPKAP1, RAD51D, POSTN, RPS6KB2, RASSF1, MDK, CCL5, CD4, GDNF, MSL2, MBP, MDM4, ASXL1, SYN1, CDKN1A, KLF4, ALB, VASP, CSF1,
DNMT3A, NFIX, PRL, RPS6KA2, EIF4EBP2, CNP, TIAL1, CFL2, SETBP1, CDKN3, CDK2, ASCL1, TGFBR2, RBFOX1, DEPTOR, RAC1, POLE, CFTR, RTEL1, ACTA2, SSX1, DUSP6, MCL1, CDK5, IL1B,
CMC4, HMGCR, REN, NFKB1, COL1A1, PTPRC, CTLA4, HMGA2, NAB2, CFL1, RBFOX3, MSH3, CCL2, CLCN6, NFIB, ELAVL4, RASAL2, PDGFA, APOBEC1, CELF2, PGR, MAP3K8, QKI, ATP4A, RASGRF1,
FGF13, KMT2A, RAP2A, DNAH8, BMPR1A, PHOX2B, SRCAP, PAK1, CHD8, FKBP1A, ATP12A, CALM3, JAG1, NFIA, GRM5, SHANK2, BCL2L1, CEBPD, NSD1, CBL, SSTR1, PRSS56, CALML3, APP, VCP,
ELN, FUBP1, SRSF2, SRY, RELN, RUNX2, KAT6B, CALML4, CALML6, AIF1, PTCH2, SCN1A, BCL2L11, CALML5, PXN, TET2, BMP2, WWTR1, FANCC, SNAI2, PDCD1, PDE11A, FAF2, GFER, GABRA1,
MAP3K11, FANCA, IFNG, POU5F1, CCND2, ILF3, RAD50, PLK1, KMT2C, E2F1, MYH14, CDKL5, SHOX, ETV1, POLD1, DAB2IP, RECQL4, EPCAM, ARID2, CBLIF, IFNA2, DLG4, DBH, GRIN2B, SDHAF1,
STAT6, SUPT6H, NUAK2, ADCY8, SCN2A, MMP2, TWIST1, IKZF1, SLC12A5, MN1, OLIG1, KRT7, TOP2A, CCNL2, FUS, CDH17, CEACAM5, MAF, TBX1, GPR20, TEAD1, GRIN2A, CUL3, AMOTL2, FLT4,
CELF6, CD1A, EP300, CHEK1, HOXB7, PMS1, RASA4, TGFA, DNMT1, FLNA, FGF23, CDK1, MLH3, ACVR1, H3C6, CHI3L1, RAD51, SNRPA, SLC6A2, GATA2, AFP, AIP, NOTCH2, RUNX1T1, PI3,
SNAI1, FLCN, NTHL1, PATJ, KAT2B, BGLAP, PRR5, IFNA1, L1CAM, BCR, VGLL2, MAPK8, CDC73, CD1E, RBM17, ULK1, SNRNP70, CUL1, TIA1, RIT1, NLGN1, ELAVL3, PTHLH, SRSF1, CDH2,
SMARCC1, CIC, PPM1D, SNRPA1, NRXN2, TFE3, SMARCC2, BMP4, TAOK1, SGK1, ELAVL1, EPHA2, CD1B, LMNA, HHAT, GHR, GABRB3, MME, CX3CR1, PDPN, U2AF2, FOXR2, CXCL8, RASGRP1, PVALB,
H2AC20, IL10, H2AC18, CCN2, USP6, PRKCA, CCNA2, EIF4A2, RASAL3, OTX2, SYT1, COMMD3-BMI1, RELA, WNT1, ZEB1, NCOA2, PRKCZ, BANF1, BMI1, GNRH1, FOXM1, CD1C, KSR1, TACC3, CD163,
MAPT, YY1, CAMK2A, KAT2A, IPMK, DMD, EPO, PDCD4, ALDH1L1, FOXG1, CCNE1, NR3C1, PTGS2, PLP1, SCRIB, HDAC1, EIF4A1, OR51D1, SMN2, NANOG, CHD7, COL3A1, IGFBP3, JAK3, SHANK1,
CCN1, ERAS, IL2, MKRN1, GH1, WRN, IL13RA2, CD1D, GLB1, SMAD3, AKT2, TGFBR1, BLMH, LAMA2, NOTCH3, PTN, IRS1, SLCO6A1, SMO, STAT5B, CCNB3, MAMLD1, THY1, SMN1, SSTR3,
UCHL1, SHC1, ANXA5, FAT1, COL1A2, MXD1, CLDN1, CLDN7, HOOK3, MACF1, RASGRF2, GABRA5, BUB1B, TIAM1, PCNA, SLC18A1, STAG2, WHR1, VCL, SMAD9, CYCS, IFNA17, DROSHA, SPP1, THBS1,
EGLN3, CUX1, TLN2, SLC38A5, INSR, CSH2, RALB, CELF1, GATA3, PTPN5, NKX2-1, TNFSF11, DIS3L2, RECQL, MC1R, RCE1, TEK, PTPRZ1
